GZMA (Homo sapiens): relations recorded in curated interaction databases

GZMA interacts with ACTG1 (BioGRID) [PMID 19059912]; APEX1 (BioGRID/HPRD) [PMID 12524539, 17008916]; GOLGA2 (BioGRID) [PMID 19059912]; H1-1 (BioGRID) [PMID 11060286]; H2BC21 (BioGRID) [PMID 11060286]; HDC (BioGRID) [PMID 19059912]; HMGB2 (BioGRID/HPRD) [PMID 11909973, 17008916]; HNRNPK (BioGRID) [PMID 19059912]; HSP90AA1 (IntAct/BioGRID) [PMID 18485875]; HSPA1A (IntAct) [PMID 18485875]; HSPA1B (IntAct) [PMID 18485875]; HSPA4 (BioGRID) [PMID 18485875]; LMNA (BioGRID) [PMID 11331782]; LMNB1 (HPRD) [PMID 11331782]; NCL (HPRD) [PMID 1860869]; NDUFS3 (IntAct/BioGRID) [PMID 18485875]; SET (BioGRID/HPRD) [PMID 11555662, 19059912]; XRCC5 (BioGRID) [PMID 16440001]; XRCC6 (BioGRID) [PMID 16440001].